Organism: Homo sapiens
Source: Harmonizome dataset GeneSigDB Published Gene Signatures
Set type: PubMedID
Association: gene-PubMedID associations by PubMedID of publication reporting gene signature
Measurement: association by data aggregation

Genes (32):
- CAV1 (caveolin 1)
- CAVIN1 (caveolae associated protein 1)
- CDC25A (cell division cycle 25A)
- CLC (Charcot-Leyden crystal galectin)
- CTNNA1 (catenin alpha 1)
- DKK1 (dickkopf Wnt signaling pathway inhibitor 1)
- DUSP1 (dual specificity phosphatase 1)
- EPHA2 (EPH receptor A2)
- ETV5 (ETS variant transcription factor 5)
- F3 (coagulation factor III, tissue factor)
- FOSL1 (FOS like 1, AP-1 transcription factor subunit)
- FYN (FYN proto-oncogene, Src family tyrosine kinase)
- GADD45A (growth arrest and DNA damage inducible alpha)
- GJB3 (gap junction protein beta 3)
- INHBA (inhibin subunit beta A)
- IRS2 (insulin receptor substrate 2)
- KRT17 (keratin 17)
- MAFF (MAF bZIP transcription factor F)
- MYO1B (myosin IB)
- PTPRG (protein tyrosine phosphatase receptor type G)
- SERPINB8 (serpin family B member 8)
- SLC3A2 (solute carrier family 3 member 2)
- SLC7A5 (solute carrier family 7 member 5)
- SLC9A1 (solute carrier family 9 member A1)
- SMURF2 (SMAD specific E3 ubiquitin protein ligase 2)
- SPHK1 (sphingosine kinase 1)
- STK17A (serine/threonine kinase 17a)
- THBS1 (thrombospondin 1)
- TNFRSF10B (TNF receptor superfamily member 10b)
- TUBB (tubulin beta class I)
- UPP1 (uridine phosphorylase 1)
- ZYX (zyxin)

Gene list: 15735726-Table1
Study: PMID:15735726
Link: http://genesigdb.org/genesigdb/signaturedetail.jsp?signatureId=15735726-Table1
